Gene set: Scleroderma, Systemic
Species: Homo sapiens
Database: Enrichr library dbGaP
Set type: genes mapped to variants associated with a trait
Resource: http://www.ncbi.nlm.nih.gov/gap

Genes (9):
CD247, GRB10, HLA-DPA1, HLA-DPB1, HLA-DRA, NOTCH4, SOX5, STAT4, TNPO3
